Set: PMC7924267-media-19.xlsx-up 4-Feature
Species: Homo sapiens
Database: Enrichr library Rummagene signatures
Study: PMC7924267
Set type: gene sets mined from supplementary tables of open-access papers
Resource: https://rummagene.com/

Labelled up (54):
- GPRIN3 (GPRIN family member 3)
- LAG3 (lymphocyte activating 3)
- TSHZ2 (teashirt zinc finger homeobox 2)
- MT-CO1 (mitochondrially encoded cytochrome c oxidase I)
- GALM (galactose mutarotase)
- HBA1 (hemoglobin subunit alpha 1)
- LDLRAD4 (low density lipoprotein receptor class A domain containing 4)
- CCHCR1 (coiled-coil alpha-helical rod protein 1)
- DEF6 (DEF6 guanine nucleotide exchange factor)
- ANO9 (anoctamin 9)
- SIRPB1 (signal regulatory protein beta 1)
- SLC26A3 (solute carrier family 26 member 3)
- CD4 (CD4 molecule)
- ASPM (assembly factor for spindle microtubules)
- SIRAL2 (SIR2 antiphage like 2)
- MT-ND6 (mitochondrially encoded NADH dehydrogenase 6)
- POLQ (DNA polymerase theta)
- CCDC88B (coiled-coil and HOOK domain protein 88B)
- MT-ND2 (mitochondrially encoded NADH dehydrogenase 2)
- RASGEF1B (RasGEF domain family member 1B)
- MT-ND4L (mitochondrially encoded NADH 4L dehydrogenase)
- MT-CO2 (mitochondrially encoded cytochrome c oxidase II)
- FANCD2 (FA complementation group D2)
- MT-ND3 (mitochondrially encoded NADH dehydrogenase 3)
- HNRNPLL (heterogeneous nuclear ribonucleoprotein L like)
- MT-ND4 (mitochondrially encoded NADH dehydrogenase 4)
- FUT8 (fucosyltransferase 8)
- MAF (MAF bZIP transcription factor)
- INO80D (INO80 complex subunit D)
- MT-ND1 (mitochondrially encoded NADH dehydrogenase 1)
- DHFR (dihydrofolate reductase)
- COG4 (component of oligomeric golgi complex 4)
- PGGHG (protein-glucosylgalactosylhydroxylysine glucosidase)
- HBB (hemoglobin subunit beta)
- TBC1D10C (TBC1 domain family member 10C)
- ANKRD55 (ankyrin repeat domain 55)
- MT-ATP8 (mitochondrially encoded ATP synthase 8)
- HBA2 (hemoglobin subunit alpha 2)
- MKI67 (marker of proliferation Ki-67)
- PCNX2 (pecanex 2)
- SLAMF1 (signaling lymphocytic activation molecule family member 1)
- DHFR2 (dihydrofolate reductase 2)
- THEMIS (thymocyte selection associated)
- RESF1 (retroelement silencing factor 1)
- MT-ND5 (mitochondrially encoded NADH dehydrogenase 5)
- TNFRSF25 (TNF receptor superfamily member 25)
- SIRPG (signal regulatory protein gamma)
- SEPTIN1 (septin 1)
- MT-CYB (mitochondrially encoded cytochrome b)
- DGKA (diacylglycerol kinase alpha)
- HBD (hemoglobin subunit delta)
- MT-ATP6 (mitochondrially encoded ATP synthase 6)
- MT-CO3 (mitochondrially encoded cytochrome c oxidase III)
- EML3 (EMAP like 3)
